chondroitin sulfate biosynthetic process
Danio rerio, FishEnrichr library Phenotype GeneRIF Predicted zscore

Set type: genes predicted for the term from their co-expression with genes already linked to it

Genes (81):
hmcn2, cxcl18b, lpar1, itga6b, igf2b, mdka, frem2a, fn1b, pdgfra, jag1b, twist3, fras1, egfra, ctsk, fosl2, mmp14b, gadd45ba, smad3a, socs3a, jdp2b, plod1a, ltbp3, sdc4, and1, loxa,
ntn1a, lama5, itgb1a, timp2a, myh9a, il6st, bhlha9, tgfb3, erbb2, col1a1b, ccdc80, col18a1a, spred2b, hapln1a, cav1, serpine1, rbp4, col12a1b, tbx18, thbs4b, itgav, col1a1a, ntn2, creb3l2, angptl1a,
angptl2b, mmp14a, ifitm1, mmp15a, prdm5, tp63, pdgfrb, sparc, aqp3a, tgfb1a, ccl25b, spry4, itga8, klf4, tcf21, mmp11a, vegfaa, cavin1b, enpp2, notch2, egfl6, pkd2, crispld2, col1a2, acvrl1,
boc, piezo1, itgb3a, egr1, mmp2, lrp5
